Organism: Candida tropicalis MYA-3404
Source: Gene Ontology annotations
Aspect: biological process
Evidence codes: IEA electronic annotation

Genes annotated directly (1):
- VPS21 (Rab family GTPase): acts upstream of or within, IEA

GO term: endocytosed protein transport to vacuole
The directed movement of proteins imported into a cell by endocytosis to the vacuole.
Identifier: GO:0007038
Synonyms: delivery of endocytosed proteins to the vacuole
Parent terms: is a intracellular protein transport; is a vacuolar transport
